Organism: Homo sapiens
Source: ChEA3 tissue library, skin
Content: genes co-expressed with the factor in samples of this tissue

Co-expressed genes (300):
INTU ADAM32 CLN5 ZNF37A CFAP69 ZNF471 ATP10B SPATA6L DDHD1 CCDC122 FBXO15 FGF13 TPH2 NOPCHAP1 EFHC1 PUS7L SHPRH RPAP2 CCDC169 RPS6KA5 CCDC144A MYLK3 CYP46A1 FAM228B TRAPPC3L
PCDHA4 SZT2 KLRD1 FRK TCAF2 VPS13B ZNF37BP FCRL5 ODF2L ATP9B BAZ2B SLFN12L RP11-749H20.3 MIPOL1 EYS SPTLC3 ZDHHC15 TOGARAM2 NXNL2 KCNV1 ARHGAP15 ASB3 ABCC9 TMC2 KPNA5
ABCA9 HLA-DQA1 WDPCP ZSCAN30 SRD5A1 XRCC2 KIAA1328 XAF1 TEX9 KYNU HTN1 HELB CENPC ZNF506 SULT1B1 CFLAR ADAMTSL3 RP11-455G16.1 MCF2L2 ZNF480 FSIP2 ANKRD36BP2 SFT2D2 ASTN2 AP002962.1
ZNF431 ZBTB37 OPHN1 GBP4 CCDC30 MAB21L3 POTEC ZC3H6 SLC35E3 HTRA4 TMEM182 TMEM212 AGO3 ASB4 TBC1D32 TPRXL NEDD4 TBC1D8B DELEC1 ACSM2A ZNF26 FAM221A GPR137C TPTEP1 CYSLTR1
ORC4 RNF125 LDHAL6CP LHFPL5 REL FER POU5F2 PGM5P2 FAM241A EFCAB6 STARD8 L2HGDH RP11-47I22.4 EPB41L4A ZNF519 TCTN1 ZDHHC21 CFAP54 SMAD2 TECRL ATAD2B SLC60A2 MGAT4C EPPIN GALR1
BRWD1 KCNE4 MTRFR ZC3H11D UNC13C SPINK9 MBD5 ALPK1 CNKSR3 CSMD3 USP8 TMEM106B KCNB1 TTC7B DMAC2L C4BPB REXO1L1P SSTR2 KANSL1L RABGAP1L POLR1HASP PGBD2 C4orf36 RPS4XP5 TIGD1
ZNF844 SOD2 N4BP2L2 BLOC1S6 CCDC144BP SHISA9 FTO UBN2 SLC16A10 PARP15 TBCK SCART1 YAF2 CTD-2554C21.2 SLC35A3 GRAMD4P3 CYP3A5 LINC02898 OLA1P3 ASPA MPV17L RP11-153M7.3 ARID1B TFPI ANKRD12
CNOT2 ZNF891 ADH4 KIR3DX1 SERPINA10 CDKL5 SPP2 ACSM2B HTN3 TRIM22 ZNF736 CA5A ACOT11 STARD9 CHMP1B2P CACNB4 PPIP5K2 EFCAB3 LRIG2 INO80C SCAI WFDC11 ZFP14 HLA-L MARCHF1
CLASP2 RP11-526A4.1 ZMAT1 NFX1 RGSL1 SCD5 ZNF670-ZNF695 CHST12 TRPM7 C12orf76 IQCF3 HOOK3 DNAJC10 KMO ATF7IP PLEKHA5 RP11-504P24.3 OR11A1 USP33 SAG ATP6V0A2 RGR ZNF562 SKINT1L B4GALNT2
PACRGL ABCA5 ABCA6 ZNF383 EPC1 ALG10B CEP43 RALGAPA1 CYB5R4 RP11-484L7.2 LPP UGT8 AC008565.1 PDE6A CC2D2B CCDC125 MKLN1 MAPKAPK5 POC1B ATXN3 GLIPR1L2 ARHGEF9 CHRNA7 RP11-307A17.2 GPR155
MON2 THUMPD1 TET2 FYB2 AP4S1 DNTTIP2 DYNAP OR4A14P ZNF264 ANKRD36 MCTP2 ETFB HYCC2 AC024560.3 RP11-1023L17.1 NAIP ZNF793 SGK3 ZNF382 CYP2C9 LRCH3 HNRNPA1P54 LCLAT1 FRYL ATP5F1AP10
TCF4 PIAS2 ABO GCSAML INO80D PGAP1 SCAND2P TAF1 SNX13 ZNF445 CFAP92 ZNF292 RP5-1000K24.2 TNRC6B MAP3K1 RP11-551G24.2 MDM4 PCF11 TFDP2 CORIN IGFL4 LRRC57 TMEM45A RP11-241F15.3 ZNHIT3

Transcription factor: ZNF280D (zinc finger protein 280D)
